Organism: Rattus norvegicus
Source: Gene Ontology annotations
Aspect: biological process
Evidence codes: ISO sequence orthology

Genes annotated directly (1):
- Tgfbr2 (transforming growth factor, beta receptor 2): involved in, ISO

GO term: inferior endocardial cushion morphogenesis
The developmental process by which an inferior endocardial cushion is generated and organized.
Identifier: GO:1905317
Synonyms: ventral endocardial cushion morphogenesis
Parent terms: is a endocardial cushion morphogenesis
